Organism: Danio rerio
Source: Alliance of Genome Resources curated wild-type expression
Aspect: zebrafish anatomy

Genes expressed here (94):
- ackr3b (atypical chemokine receptor 3b): (Pharyngula:Prim-5, RNA in situ); (Segmentation:20-25 somites, RNA in situ); 1 more
- adamts18 (ADAM metallopeptidase with thrombospondin type 1 motif, 18): (Segmentation:20-25 somites, RNA in situ); (Segmentation:26+ somites, RNA in situ); 1 more
- afap1l2 (actin filament associated protein 1 like 2): (Hatching:Long-pec, RNA in situ) PMID:30521666
- agrn (agrin): (Segmentation:26+ somites, RNA in situ); (Pharyngula:Prim-5, RNA in situ); 4 more
- atp1a1a.4 (ATPase Na+/K+ transporting subunit alpha 1a, tandem duplicate 4): (Pharyngula:Prim-5, RNA in situ); (Segmentation:26+ somites, RNA in situ); 1 more
- atp2b1a (ATPase plasma membrane Ca2+ transporting 1a): (Pharyngula:Prim-25, RNA in situ)
- axin2 (axin 2 (conductin, axil)): (Segmentation:20-25 somites, RNA in situ); (Pharyngula:Prim-25, RNA in situ); 3 more
- bmpr1ba (bone morphogenetic protein receptor type 1Ba): (Segmentation:26+ somites, RNA in situ); (Pharyngula:Prim-5, RNA in situ); 1 more
- cacnb2b (calcium voltage-gated channel auxiliary subunit beta 2b): (Hatching:Long-pec, RNA in situ) PMID:19035348
- cgnb (cingulin b): (Pharyngula:Prim-5, RNA in situ); (Segmentation:20-25 somites, RNA in situ); 1 more
- cited2 (Cbp/p300 interacting transactivator with ED-rich tail 2): (Pharyngula:Prim-5, RNA in situ); (Segmentation:20-25 somites, RNA in situ); 1 more
- crabp2a (cellular retinoic acid binding protein 2, a): (Segmentation:20-25 somites, RNA in situ); (Pharyngula:Prim-5, RNA in situ) PMID:15661643; 4 more
- ctsf (cathepsin F): (Segmentation:26+ somites, RNA in situ); (Segmentation:20-25 somites, RNA in situ); 1 more
- cxcl12a (C-X-C motif chemokine ligand 12a): (Hatching:Long-pec, RNA in situ) PMID:15716407; (Hatching:Long-pec, RNA in situ) PMID:17267551; 2 more
- cxcl12b (C-X-C motif chemokine ligand 12b): (Hatching:Long-pec, RNA in situ) PMID:15716407
- cyb5a (cytochrome b5 type A (microsomal)): (Pharyngula:Prim-5, RNA in situ) PMID:21555593
- dact1 (dishevelled binding antagonist of beta catenin 1): (Pharyngula:Prim-15, RNA in situ) PMID:21555593; (Pharyngula:Prim-5, RNA in situ) PMID:21555593
- dhrs3a (dehydrogenase/reductase 3a): (Pharyngula:Prim-5, RNA in situ) PMID:21555593
- dip2ca (DIP2 acetate--CoA ligase C (putative) a): (Pharyngula:Prim-5, RNA in situ)
- en2b (engrailed homeobox 2b): (Segmentation:20-25 somites, RNA in situ) PMID:11477690
- epdr1 (ependymin related 1): (Pharyngula:Prim-5, RNA in situ) PMID:27725766
- epha4a (eph receptor A4a): (Segmentation:20-25 somites, RNA in situ) PMID:7946344
- epha4b (eph receptor A4b): (Segmentation:14-19 somites, RNA in situ) PMID:7946344
- ephb2b (eph receptor B2b): (Segmentation:20-25 somites, RNA in situ) PMID:33925390
- etv4 (ETS variant transcription factor 4): (Segmentation:20-25 somites, RNA in situ); (Segmentation:26+ somites, RNA in situ); 3 more
- etv5b (ETS variant transcription factor 5b): (Pharyngula:Prim-15, RNA in situ) PMID:23250211; (Pharyngula:Prim-15, RNA in situ); 7 more
- ext1a (exostosin glycosyltransferase 1a): (Pharyngula:Prim-5, RNA in situ) PMID:15614771; (Segmentation:14-19 somites, RNA in situ) PMID:15614771
- fadd (Fas associated via death domain): (Pharyngula:Prim-25, RNA in situ) PMID:17656375
- fgf3 (fibroblast growth factor 3): (Pharyngula:Prim-5, RNA in situ) PMID:18089288; (Larval:Protruding-mouth, RNA in situ) PMID:23404108; 3 more
- fgf8a (fibroblast growth factor 8a): (Hatching:Long-pec, RNA in situ); (Hatching:Long-pec, RNA in situ) PMID:25478689; 27 more
- fgf8b (fibroblast growth factor 8b): (Pharyngula:High-pec, RNA in situ); (Segmentation:20-25 somites, RNA in situ); 8 more
- fgfr1a (fibroblast growth factor receptor 1a): (Pharyngula:Prim-5, RNA in situ) PMID:19733072
- foxg1a (forkhead box G1a): (Segmentation:14-19 somites, RNA in situ) PMID:9799423; (Pharyngula:Prim-5, RNA in situ) PMID:9799423
- fsta (follistatin a): (Segmentation:26+ somites, RNA in situ); (Segmentation:20-25 somites, RNA in situ); 1 more
- gli1 (GLI family zinc finger 1): (Segmentation:26+ somites, RNA in situ); (Pharyngula:Prim-5, RNA in situ); 3 more
- hes1 (hes family bHLH transcription factor 1): (Pharyngula:Prim-25, RNA in situ); (Pharyngula:Prim-15, RNA in situ); 3 more
- hs6st2 (heparan sulfate 6-O-sulfotransferase 2): (Pharyngula:Prim-25, RNA in situ) PMID:17075883
- idh1 (isocitrate dehydrogenase (NADP(+)) 1): (Pharyngula:Prim-5, RNA in situ); (Segmentation:26+ somites, RNA in situ); 1 more
- igfbp3 (insulin like growth factor binding protein 3): (Larval:Protruding-mouth, RNA in situ); (Hatching:Long-pec, RNA in situ)
- il17rd (interleukin 17 receptor D): (Pharyngula:Prim-5, RNA in situ); (Segmentation:20-25 somites, RNA in situ); 5 more
- im:6911381 (im:6911381): (Pharyngula:Prim-15, RNA in situ); (Segmentation:20-25 somites, RNA in situ); 3 more
- itga5 (integrin subunit alpha 5): (Pharyngula:Prim-5, RNA in situ) PMID:21555593; (Pharyngula:Prim-15, RNA in situ) PMID:21555593
- khdrbs1b (KH RNA binding domain containing, signal transduction associated 1b): (Segmentation:20-25 somites, RNA in situ); (Pharyngula:Prim-5, RNA in situ); 1 more
- kif21a (kinesin family member 21A): (Pharyngula:Prim-5, RNA in situ) PMID:37932480; (Segmentation:14-19 somites, RNA in situ) PMID:37932480
- kirrel2 (kirre like nephrin family adhesion molecule 2): (Segmentation:26+ somites, RNA in situ); (Pharyngula:Prim-5, RNA in situ); 3 more
- lhx2b (LIM homeobox 2b): (Pharyngula:Prim-5, RNA in situ) PMID:16226737
- lmo4la (LIM domain only 4-like a): (Segmentation:20-25 somites, RNA in situ) PMID:14516683; (Segmentation:14-19 somites, RNA in situ) PMID:14516683
- lmx1ba (LIM homeobox transcription factor 1, beta a): (Pharyngula:Prim-5, RNA in situ) PMID:19500562
- lmx1bb (LIM homeobox transcription factor 1, beta b): (Pharyngula:Prim-5, RNA in situ) PMID:19500562
- lratd1 (LRAT domain containing 1): (Pharyngula:Prim-5, RNA in situ); (Segmentation:26+ somites, RNA in situ); 1 more
- lrig1 (leucine-rich repeats and immunoglobulin-like domains 1): (Segmentation:26+ somites, RNA in situ); (Pharyngula:Prim-5, RNA in situ); 2 more
- neurog1 (neurogenin 1): (Segmentation:1-4 somites, RNA in situ) PMID:9733104; (Segmentation:5-9 somites, RNA in situ) PMID:9733104; 2 more
- nr5a1a (nuclear receptor subfamily 5, group A, member 1a): (Pharyngula:Prim-5, RNA in situ) PMID:18055165
- ntn1a (netrin 1a): (Pharyngula:Prim-15, RNA in situ) PMID:33925390; (Hatching:Long-pec, RNA in situ) PMID:15716407; 2 more
- ntn1b (netrin 1b): (Pharyngula:Prim-5, RNA in situ) PMID:39166841
- oc90 (otoconin 90): (Segmentation:10-13 somites, RNA in situ) PMID:18000829; (Pharyngula:Prim-5, RNA in situ) PMID:18000829
- otpb (orthopedia homeobox b): (Pharyngula:Prim-5, RNA in situ) PMID:17074092
- pax2a (paired box 2a): (Segmentation:5-9 somites, immunohistochemistry) PMID:1361000; (Pharyngula:Prim-15, RNA in situ) PMID:26822689; 122 more
- pax2b (paired box 2b): (Segmentation:20-25 somites, RNA in situ) PMID:9671580
- pax6a (paired box 6a): (Segmentation:20-25 somites, immunohistochemistry) PMID:9007240; (Pharyngula:Prim-5, RNA in situ) PMID:17647295
- pdgfaa (platelet-derived growth factor alpha polypeptide a): (Segmentation:14-19 somites, RNA in situ) PMID:22676467; (Pharyngula:Prim-5, RNA in situ); 5 more
- pdzrn3b (PDZ domain containing RING finger 3b): (Pharyngula:Prim-5, RNA in situ) PMID:22252497
- plekhg4 (pleckstrin homology and RhoGEF domain containing G4): (Segmentation:26+ somites, RNA in situ); (Pharyngula:Prim-5, RNA in situ); 1 more
- ponzr1 (plac8 onzin related protein 1): (Pharyngula:Prim-5, RNA in situ) PMID:17530925
- ptch2 (patched 2): (Segmentation:20-25 somites, RNA in situ) PMID:25001599; (Pharyngula:Prim-5, RNA in situ) PMID:18479681; 2 more
- rax (retina and anterior neural fold homeobox): (Segmentation:10-13 somites, RNA in situ) PMID:29961393
- rdh10a (retinol dehydrogenase 10a): (Pharyngula:Prim-5, RNA in situ) PMID:21555593
- rgmd (RGM domain family, member D): (Segmentation:26+ somites, RNA in situ); (Pharyngula:Prim-5, RNA in situ); 2 more
- rnd1a (Rho family GTPase 1a): (Pharyngula:Prim-25, RNA in situ); (Pharyngula:Prim-15, RNA in situ)
- robo1 (roundabout, axon guidance receptor, homolog 1 (Drosophila)): (Pharyngula:Prim-15, RNA in situ); (Pharyngula:Prim-25, RNA in situ); 3 more
- rorb (RAR-related orphan receptor B): (Pharyngula:Prim-25, RNA in situ); (Pharyngula:Prim-15, RNA in situ)
- scg3 (secretogranin III): (Pharyngula:Prim-5, RNA in situ); (Segmentation:20-25 somites, RNA in situ); 1 more
- sema4c (sema domain, immunoglobulin domain (Ig), transmembrane domain (TM) and short cytoplasmic domain, (semaphorin) 4C): (Segmentation:20-25 somites, RNA in situ); (Pharyngula:Prim-5, RNA in situ); 1 more
- shha (sonic hedgehog signaling molecule a): (Hatching:Long-pec, RNA in situ) PMID:17318658; (Pharyngula:Prim-5, RNA in situ) PMID:17074092
- six3b (SIX homeobox 3b): (Segmentation:14-19 somites, RNA in situ) PMID:17164418; (Segmentation:20-25 somites, RNA in situ) PMID:17164418; 2 more
- slc6a6b (solute carrier family 6 member 6b): (Pharyngula:Prim-25, RNA in situ) PMID:18407297; (Pharyngula:Prim-15, RNA in situ) PMID:18407297
- slit2 (slit homolog 2 (Drosophila)): (Hatching:Long-pec, RNA in situ) PMID:17267551
- sort1a (sortilin 1a): (Segmentation:20-25 somites, RNA in situ); (Segmentation:26+ somites, RNA in situ); 1 more
- sox11a (SRY-box transcription factor 11a): (Segmentation:26+ somites, RNA in situ); (Pharyngula:Prim-5, RNA in situ); 1 more
- sox21a (SRY-box transcription factor 21a): (Pharyngula:Prim-5, RNA in situ) PMID:10370117; (Segmentation:10-13 somites, RNA in situ) PMID:10370117; 2 more
- spry1 (sprouty homolog 1, antagonist of FGF signaling (Drosophila)): (Segmentation:26+ somites, RNA in situ) PMID:18729221; (Segmentation:14-19 somites, RNA in situ) PMID:18729221; 1 more
- spry4 (sprouty homolog 4 (Drosophila)): (Pharyngula:High-pec, RNA in situ); (Pharyngula:Prim-5, RNA in situ); 5 more
- sulf1 (sulfatase 1): (Pharyngula:Prim-5, RNA in situ) PMID:23583585
- tac1 (tachykinin precursor 1): (Pharyngula:Prim-5, RNA in situ); (Pharyngula:Prim-15, RNA in situ); 3 more
- vax1 (ventral anterior homeobox 1): (Segmentation:20-25 somites, RNA in situ) PMID:19528322; (Pharyngula:Prim-5, RNA in situ) PMID:21555593; 9 more
- vax2 (ventral anterior homeobox 2): (Pharyngula:Prim-15, RNA in situ) PMID:26822689; (Pharyngula:Prim-5, RNA in situ) PMID:19171890; 3 more
- wnt8b (wingless-type MMTV integration site family, member 8b): (Segmentation:20-25 somites, RNA in situ) PMID:7600994; (Pharyngula:Prim-5, RNA in situ) PMID:7600994
- wu:fq19e02: (Pharyngula:Prim-5, RNA in situ)
- zgc:174888 (zgc:174888): (Pharyngula:Prim-25, RNA in situ); (Pharyngula:Prim-15, RNA in situ)
- zic1 (zic family member 1 (odd-paired homolog, Drosophila)): (Segmentation:20-25 somites, RNA in situ); (Hatching:Long-pec, RNA in situ); 6 more
- zic2a (zic family member 2 (odd-paired homolog, Drosophila), a): (Segmentation:20-25 somites, RNA in situ); (Segmentation:20-25 somites, RNA in situ) PMID:19855021; 13 more
- zic3 (zic family member 3 heterotaxy 1 (odd-paired homolog, Drosophila)): (Pharyngula:Prim-5, RNA in situ) PMID:11748837
- zic5 (Zic family zinc finger 5): (Segmentation:20-25 somites, RNA in situ); (Segmentation:20-25 somites, RNA in situ) PMID:17215296; 8 more
- znf503 (zinc finger protein 503): (Pharyngula:Prim-15, RNA in situ) PMID:21555593; (Pharyngula:Prim-5, RNA in situ) PMID:21555593

Structure: optic stalk
Portion of tissue that provides a pathway for axon migration from the retina.   The cells of the optic stalk later differentiate into glial cells of the optic  nerve.
Identifier: ZFA:0000137
Synonyms: optic stalks
Parent terms: is a anatomical entity; is a portion of tissue; part of diencephalon
